Organism: Mus musculus
Source: singleCellBase
Tissue: Blood

Markers, PMID 30283141 (3):
Bpgm Hbb-b2 Hbb-bs

Cell type: Erythroblasts, Blood
Papers: Single-cell transcriptomics of 20 Mouse organs creates a Tabula Muris
